GO term: nucleotide-sugar transmembrane transport
Species: Danio rerio
Database: Gene Ontology annotations
Description: The directed movement of nucleotide-sugars into, out of or within a cell, or between cells, by means of some agent such as a transporter or pore. Nucleotide-sugars are any nucleotide in which the distal phosphoric residue of a nucleoside 5'-diphosphate is in glycosidic linkage with a monosaccharide or monosaccharide derivative.
Identifier: GO:0015780
Parent terms: is a organophosphate ester transport; is a nucleobase-containing compound transport; is a transmembrane transport; is a carbohydrate derivative transport
Child terms with annotated genes: purine nucleotide-sugar transmembrane transport (1); pyrimidine nucleotide-sugar transmembrane transport (7)
Aspect: biological process
Evidence codes: IBA biological aspect of ancestor

Genes annotated directly (1):
- slc35d1b (solute carrier family 35 member D1b): involved in, IBA

Further genes annotated to more specific terms (7):
slc35a2 slc35a3a slc35a4 slc35a5 slc35b1 slc35b4 slc35c1
